Natalus major: curated Gene Ontology annotations
Source: UniProt-GOA
Evidence codes: ISS sequence or structural similarity

mitochondrial inner membrane (cellular component, GO:0005743)
- MT-CYB (Cytochrome b): located in, ISS
